Organism: Mus musculus
Source: miEAA, GO Annotations indirect mature

microRNAs (3):
mmu-miR-425-5p, mmu-miR-19b-3p, mmu-miR-301b-3p

microRNA set: positive regulation of peptide secretion (GO:0002793)
